# kif2b

Organism: Homo sapiens
Source: Harmonizome dataset GeneRIF Biological Term Annotations
Set type: biological term
Association: gene-biological term associations from literature-supported statements describing functions of genes
Measurement: association by literature curation

kinesin family member 2B.  (NCBI Entrez Gene Database, 84643)

Genes (7):
CEP170, CHEK1, KIF2A, KIF2B, KIF2C, PLK1, TTK
